Organism: Homo sapiens
Source: Probes & Drugs

Targets (4):
- DRD1 (dopamine receptor D1): biochemical pActivity 5.08
- DRD2 (dopamine receptor D2): cellular pActivity 6.83
- DRD3 (dopamine receptor D3): cellular pActivity 6.02
- DRD4 (dopamine receptor D4): cellular pActivity 8.62

Compound: PD089931
